TGFB1I1
Homo sapiens, miEAA, miRTarBase mature

microRNAs (2):
- hsa-miR-124-3p
- hsa-miR-26b-5p
